Organism: Homo sapiens
Source: miEAA, GO Annotations mature

microRNAs (4):
hsa-miR-10a-5p hsa-miR-296-5p hsa-miR-10b-5p hsa-miR-1224-5p

microRNA set: positive regulation of vascular endothelial growth factor receptor signaling pathway (GO:0030949)
